Organism: Mus musculus
Source: miEAA, miRTarBase mature

microRNAs (1):
mmu-miR-362-5p

microRNA set: Ctsz
